# interleukin-11 receptor activity

Organism: Sus scrofa
Source: Gene Ontology annotations
Aspect: molecular function
Evidence codes: IBA biological aspect of ancestor; IEA electronic annotation

Combining with interleukin-11 and transmitting the signal from one side of the membrane to the other to initiate a change in cell activity.

Genes annotated directly (4):
- CNTFR (ciliary neurotrophic factor receptor): enables, IBA
- IL11RA (interleukin 11 receptor subunit alpha): enables, IBA; IEA
- IL6R (interleukin 6 receptor): enables, IBA
- IL6ST (interleukin 6 cytokine family signal transducer): contributes to, IEA

Identifier: GO:0004921
Synonyms: IL-11 receptor activity; IL-11R
Parent terms: is a cytokine receptor activity
